Organism: Homo sapiens
Source: Harmonizome dataset Pathway Commons Protein-Protein Interactions
Set type: interacting protein
Association: protein-protein associations from low-throughput or high-throughput protein-protein interaction data
Measurement: association by data aggregation

Genes (109):
ABLIM1 AFDN AGL AKT1S1 AMOT ARAF BAD BAIAP2 BAIAP2L1 BCAR1 BRAF C1QBP CDK18 CEP170B CEP250 CGN CLASP1 CLASP2 CNTNAP4 CRTC1 CSNK1A1 DCAF7 DENND4A DFFA EIF4E2
FAM53C FANCI FLCN FNIP1 FOXO3 GFPT1 GYG1 GYS1 HDAC4 HDAC7 HSPA8 IRS2 KIF1B KIF1C KIF23 KIF5B KLC1 KLC2 KLC3 KLC4 KSR1 LARP1 LIMA1 LMO7 LSR
MAP3K15 MAP3K2 MAP3K5 MAP3K6 MARK2 MARK3 MAST2 MLF2 NADK NET1 OSBPL3 PAK4 PARD3 PARS2 PDZD11 PFKFB2 PIK3CG PKP2 PRH2 PRKAA1 PRKAA2 PRKAB2 PRKAG1 PRKAG2 PRKCI
PRKDC PTEN PTPN14 RAB11FIP1 RAB11FIP2 RABEP1 RAF1 RASSF8 RB1CC1 REEP1 SH3PXD2A SHROOM2 SLC25A6 SMC1A SRGAP2 STIM1 STIM2 TBC1D1 TBC1D4 TIAM1 TP53BP2 TRIP11 TSC1 TSC2 ULK1
USP8 VAMP8 YWHAB YWHAE YWHAG YWHAH YWHAQ YWHAZ ZFP36L2

Gene list: MAST3
microtubule associated serine/threonine kinase 3.  (NCBI Entrez Gene Database, 23031)
Link: http://www.ncbi.nlm.nih.gov/gene/23031
